Organism: Rattus norvegicus
Source: Alliance of Genome Resources disease annotations
Evidence codes: IEA electronic annotation

Associated genes (12):
- RT1-M2 (RT1 class Ib, locus M2): implicated via orthology, IEA based on HLA-B (Hsa)
- RT1-A2 (RT1 class Ia, locus A2): implicated via orthology, IEA based on HLA-B (Hsa)
- RT1-CE11 (RT1 class I, locus CE11): implicated via orthology, IEA based on HLA-B (Hsa)
- RT1-A1 (RT1 class Ia, locus A1): implicated via orthology, IEA based on HLA-B (Hsa)
- H2-m10.6l (histocompatibility 2, M region locus 10.6 like): implicated via orthology, IEA based on HLA-B (Hsa)
- RT1-S3 (RT1 class Ib, locus S3): implicated via orthology, IEA based on HLA-B (Hsa)
- B2m (beta-2 microglobulin): implicated via orthology, IEA based on B2M (Hsa)
- RT1-M10-ps4 (RT1 class I, locus M10, pseudogene 4): implicated via orthology, IEA based on HLA-B (Hsa)
- RT1-CE2 (RT1 class I, locus CE2): implicated via orthology, IEA based on HLA-B (Hsa)
- RT1-CE16 (RT1 class I, locus CE16): implicated via orthology, IEA based on HLA-B (Hsa)
- RT1-CE14 (RT1 class I, locus CE14): implicated via orthology, IEA based on HLA-B (Hsa)
- RT1-CE1 (RT1 class I, locus1): implicated via orthology, IEA based on HLA-B (Hsa)

Disease: ankylosing spondylitis 1
A ankylosing spondylitis that has material basis in variation in the HLA-B27 allele on chromosome 6p21.3.
Identifier: DOID:0080603
Synonyms: SPDA1
Parent terms: is a ankylosing spondylitis
